# Multiple Self-healing Palmoplantar Carcinoma

Organism: Homo sapiens
Source: Rat Genome Database disease ontology annotations
Evidence codes: IAGP association of genotype and phenotype

Genes annotated directly (1):
- NLRP1 (NLR family pyrin domain containing 1): IAGP from ClinVar; IAGP from OMIM; IAGP from ClinVar PMID:25741868; 1 more

Identifier: DOID:9007939
Synonyms: CIDED; corneal intraepithelial dyskeratosis and ectodermal dysplasia; CORNEAL INTRAEPITHELIAL DYSKERATOSIS-PALMOPLANTAR HYPERKERATOSIS-LARYNGEAL DYSKERATOSIS SYNDROME; MSPC
Parent terms: is a keratoacanthoma; is a Skin Abnormalities; is a Conjunctival Neoplasms
